other organism presynaptic membrane
Homo sapiens, Harmonizome dataset GO Cellular Component Annotations 2015

A presynaptic membrane that is part of another organism, i.e. a secondary organism with which the first organism is interacting. A presynaptic membrane is specialized area of membrane of the axon terminal that faces the plasma membrane of the neuron or muscle fiber with which the axon terminal establishes a synaptic junction; many synaptic junctions exhibit structural presynaptic characteristics, such as conical, electron-dense internal protrusions, that distinguish it from the remainder of the axon plasma membrane. (Gene Ontology, GO_0072556)

Link: http://amigo.geneontology.org/amigo/term/GO:0072556
Set type: cellular component

Genes (1):
PI4K2A
